# embryonic/larval abdominal 7 intrasegmental apodeme 2

Organism: Drosophila melanogaster
Source: Alliance of Genome Resources curated wild-type expression

Any embryonic/larval A1-7 intrasegmental apodeme 2 (FBbt:00001028) that is part of some abdominal segment 7 (FBbt:00000028).

Genes expressed here (1):
- alien (alien): (embryonic stage, protein expression) PMID:8817453

Identifier: FBbt:00001034
Parent terms: is a embryonic/larval A1-7 intrasegmental apodeme 2; part of larval abdominal segment 7
